Organism: Caenorhabditis elegans
Source: WormBase anatomy annotations

Genes expressed here (4):
- egl-18 (Putative transcription factor egl-18): WBPaper00004833
- elt-6 (Transcription factor elt-6): WBPaper00040986; WBPaper00004833
- hcp-3 (Histone H3-like centromeric protein hcp-3): uncertain, WBPaper00005281
- hlh-2 (Helix-loop-helix protein hlh-2): WBPaper00002826

Genes expressed here: WBPaper00040986 (33):
- madf-10 (MADF domain-containing protein)
- swsn-7 (ARID domain-containing protein;SWI/SNF chromatin remodeling complex subunit swsn-7)
- dpl-1 (Transcription factor dpl-1)
- R144.3 (C2H2-type domain-containing protein)
- sma-9 (Transcription factor sma-9)
- egl-5 (Homeobox protein egl-5)
- nhr-171 (Nuclear receptor domain-containing protein)
- rbm-26 (C3H1-type domain-containing protein;RRM domain-containing protein)
- nhr-68 (NR LBD domain-containing protein;Nuclear hormone receptor family member nhr-68)
- lin-1 (ETS domain-containing protein)
- nfyb-1 (Nuclear transcription factor Y subunit nfyb-1)
- myrf-2 (Myelin regulatory factor homolog 2, N-terminal)
- nhr-23 (Nuclear hormone receptor family member nhr-23)
- moe-3 (CCCH-type zinc finger protein moe-3)
- die-1 (C2H2-type domain-containing protein)
- ceh-21 (Homeobox protein ceh-21)
- lin-13 (Zinc finger protein lin-13)
- pal-1 (Homeobox protein pal-1)
- tbx-8 (T-box transcription factor tbx-8)
- T22C8.3 (C2H2-type domain-containing protein)
- sup-37 (C2H2-type domain-containing protein)
- egl-27 (Egg-laying defective protein 27;GATA-type domain-containing protein)
- nhr-49 (NR LBD domain-containing protein;Nuclear hormone receptor family member nhr-49)
- mab-5 (Homeobox protein mab-5)
- alr-1 (Homeobox ARX homolog alr-1)
- ceh-41 (Homeobox domain-containing protein)
- nhr-25 (Nuclear hormone receptor family member nhr-25)
- dhhc-10 (Palmitoyltransferase)
- unc-130 (Forkhead box protein unc-130)
- saeg-2 (Suppressor of activated egl-4 protein 2)
- eor-1 (C2H2-type domain-containing protein;Zinc finger protein)
- cdc-5L (Cell division cycle 5-like protein)
- pbrm-1 (Bromo domain-containing protein;HMG box domain-containing protein)

Structure: ABarpaapa
embryonic cell
Identifier: WBbt:0005844
Parent terms: is a embryonic cell
